GO term: angioblast cell migration
Species: Mus musculus
Database: Gene Ontology annotations
Description: The orderly movement of angioblasts, cells involved in blood vessel morphogenesis.
Identifier: GO:0035476
Parent terms: is a cell migration; part of blood vessel morphogenesis
Aspect: biological process
Evidence codes: ISO sequence orthology

Genes annotated directly (1):
- Ccr3 (C-C motif chemokine receptor 3): involved in, ISO
